Organism: Caenorhabditis elegans
Source: WormCat

Genes (9):
- thoc-3 (WD_REPEATS_REGION domain-containing protein)
- aly-3 (Chromatin target of PRMT1 protein C-terminal domain-containing protein)
- thoc-1 (Death domain-containing protein)
- Y71H2B.2 (Phosphorylated adapter RNA export protein)
- nxf-1 (Nuclear RNA export factor 1)
- aly-1 (Chromatin target of PRMT1 protein C-terminal domain-containing protein)
- hel-1 (Spliceosome RNA helicase DDX39B homolog)
- nxt-1 (NTF2-related export protein)
- thoc-2 (THO complex subunit 2)

Category: mRNA functions: processing: export
